# Diabetes-deafness syndrome maternally transmitted (disorder)

Organism: Homo sapiens
Source: DisGeNET, all sources
Class: Disease or Syndrome

Score 0.3 or more (3):
MT-TL1, MT-TE, MT-TK

Score below 0.1, mostly text-mined (12):
- GCG (glucagon)
- HNF4A (hepatocyte nuclear factor 4 alpha)
- IGHA1 (immunoglobulin heavy constant alpha 1)
- INS (insulin)
- MT-CO1 (mitochondrially encoded cytochrome c oxidase I)
- MT-CO2 (mitochondrially encoded cytochrome c oxidase II)
- MT-CO3 (mitochondrially encoded cytochrome c oxidase III)
- MT-ND5 (mitochondrially encoded NADH dehydrogenase 5)
- SCT (secretin)
- RAPGEF5 (Rap guanine nucleotide exchange factor 5)
- IGAN1 (IgA nephropathy)
- MTCO2P12 (MT-CO2 pseudogene 12)

UMLS: C0342289
